Organism: Homo sapiens
Source: Enrichr library OMIM Expanded
Set type: genes associated with a disease
Resource: http://www.omim.org/downloads

Genes (83):
- CSNK2A2 (casein kinase 2 alpha 2)
- IQGAP1 (IQ motif containing GTPase activating protein 1)
- CREBBP (CREB binding lysine acetyltransferase)
- HMGA2 (high mobility group AT-hook 2)
- IGF1R (insulin like growth factor 1 receptor)
- ADCY1 (adenylate cyclase 1)
- THRA (thyroid hormone receptor alpha)
- MEN1 (menin 1)
- POU2F1 (POU class 2 homeobox 1)
- TSHR (thyroid stimulating hormone receptor)
- CRHR1 (corticotropin releasing hormone receptor 1)
- CSNK2A1 (casein kinase 2 alpha 1)
- PLAG1 (PLAG1 zinc finger)
- OPRD1 (opioid receptor delta 1)
- AKAP13 (A-kinase anchoring protein 13)
- ADRB2 (adrenoceptor beta 2)
- PPARA (peroxisome proliferator activated receptor alpha)
- PIK3R1 (phosphoinositide-3-kinase regulatory subunit 1)
- PTPRU (protein tyrosine phosphatase receptor type U)
- PTGIR (prostaglandin I2 receptor)
- PTPN13 (protein tyrosine phosphatase non-receptor type 13)
- CDX2 (caudal type homeobox 2)
- CTNNB1 (catenin beta 1)
- GIPC1 (GIPC PDZ domain containing family member 1)
- HNF4A (hepatocyte nuclear factor 4 alpha)
- ADCY5 (adenylate cyclase 5)
- CGA (glycoprotein hormones, alpha polypeptide)
- HYAL1 (hyaluronidase 1)
- LHCGR (luteinizing hormone/choriogonadotropin receptor)
- DRD1 (dopamine receptor D1)
- RELA (RELA proto-oncogene, NF-kB subunit)
- NCOR2 (nuclear receptor corepressor 2)
- FUS (FUS DNA/RNA binding protein)
- BUB1 (BUB1 mitotic checkpoint serine/threonine kinase)
- GUSB (glucuronidase beta)
- VIPR1 (vasoactive intestinal peptide receptor 1)
- EP300 (EP300 lysine acetyltransferase)
- LHB (luteinizing hormone subunit beta)
- JAK2 (Janus kinase 2)
- GNAS (GNAS complex locus)
- PTK2 (protein tyrosine kinase 2)
- CCND1 (cyclin D1)
- CREB1 (cAMP responsive element binding protein 1)
- CTBP1 (C-terminal binding protein 1)
- SMAD1 (SMAD family member 1)
- CAV3 (caveolin 3)
- NR2F1 (nuclear receptor subfamily 2 group F member 1)
- HDAC2 (histone deacetylase 2)
- ADCY2 (adenylate cyclase 2)
- TSHB (thyroid stimulating hormone subunit beta)
- GNAQ (G protein subunit alpha q)
- RGS18 (regulator of G protein signaling 18)
- HNF1A (HNF1 homeobox A)
- GNAI2 (G protein subunit alpha i2)
- IDS (iduronate 2-sulfatase)
- EGFR (epidermal growth factor receptor)
- PRKACA (protein kinase cAMP-activated catalytic subunit alpha)
- DRD2 (dopamine receptor D2)
- KPNA2 (karyopherin subunit alpha 2)
- HNF1B (HNF1 homeobox B)
- APC (APC regulator of Wnt signaling pathway)
- ADORA2A (adenosine A2a receptor)
- CAV1 (caveolin 1)
- TFAP2A (transcription factor AP-2 alpha)
- CEBPA (CCAAT enhancer binding protein alpha)
- ARNT (aryl hydrocarbon receptor nuclear translocator)
- HSP90AA1 (heat shock protein 90 alpha family class A member 1)
- AIP (AHR interacting HSP90 co-chaperone)
- PTPRK (protein tyrosine phosphatase receptor type K)
- CDK1 (cyclin dependent kinase 1)
- IDUA (alpha-L-iduronidase)
- JAK1 (Janus kinase 1)
- NFKB1 (nuclear factor kappa B subunit 1)
- AXIN2 (axin 2)
- CXCR2 (C-X-C motif chemokine receptor 2)
- STAT3 (signal transducer and activator of transcription 3)
- ARHGEF4 (Rho guanine nucleotide exchange factor 4)
- GTF2B (general transcription factor IIB)
- PPP2CA (protein phosphatase 2 catalytic subunit alpha)
- FOS (Fos proto-oncogene, AP-1 transcription factor subunit)
- NHERF1 (NHERF family PDZ scaffold protein 1)
- GNS (glucosamine (N-acetyl)-6-sulfatase)
- AHR (aryl hydrocarbon receptor)

Set: mucopolysaccharidosis
